Transcription factor: ZNF480 (zinc finger protein 480)
Species: Homo sapiens
Database: ChEA3 tissue library, prostate
Content: genes co-expressed with the factor in samples of this tissue

Co-expressed genes (300):
ZNF37A, PUS7L, XRCC2, ZNF708, ZNF493, ADAM32, ZNF280D, LCLAT1, NXNL2, B4GALNT2, TIGD1, ZNF37BP, CLN5, NOPCHAP1, HTN1, TEX9, DDHD1, INTU, TPH2, CCDC122, FRK, RPAP2, ANKRD36BP2, RP11-749H20.3, ZDHHC15,
MIPOL1, DYNAP, PGBD2, ZSCAN30, KRABD5, HLA-DQA1, FSIP2, MAB21L3, ZNF675, KCNV1, USP15, FBXO15, NFX1, ZNF519, HTN3, TRIP11, ZNF85, ZNF780A, KCNE4, NAPG, FGF13, ZNF616, ZNF254, BLOC1S6, SFT2D2,
TMEM182, PLEKHA5, ZNF670-ZNF695, ATP9B, ZNF562, SCAF11, THUMPD1, CCDC169, POU5F2, OR11A1, WDPCP, MPV17L, ZNF431, SHPRH, ARHGAP15, ALG11, ZC3H14, ATP10B, ZNF441, ZNF124, TMEM212, ERVW-1, STK33, FAM241A, DNAJC10,
FCRL5, METTL8, ZNF33B, SHC4, TMC2, PCDHA4, KPNA5, SRD5A1, CCDC125, CAPS2, UGGT2, BRWD1, TET2, ZNF121, AP002962.1, REL, SPATA6L, SLFN12L, SAR1B, TBC1D8B, CYP46A1, ATRX, CCDC148, KYNU, ARID2,
TFPI, EPPIN, AL023806.1, KANSL1L, TRAPPC3L, TMEM45A, AKR1B15, MTRFR, ACSM2A, EIF4E, ZNF780B, ZNF621, LHFPL5, ZNF233, SULT1B1, ZNF808, UBN2, MRE11, UTS2B, ZNF470, CCDC66, ZC3H11D, IGFL4, ZNF471, ODF2L,
KLRD1, RBM28, ORC4, ZNF429, RP11-47I22.4, CHORDC1, NPAP1, ZNF426, ABCA9, EFHC1, HTRA4, KIAA1328, ASTN2, NEDD4, OR7E94P, DNTTIP2, ZNF850, CYB5R4, C4BPB, N4BP2L2, RP11-226E21.4, TOGARAM2, PPIP5K2, GCC2, RP11-455G16.1,
ASPA, EFCAB6, ZFP14, KIAA0825, CEP43, FAM228B, MMS22L, ATXN3, OLA1P3, SPTLC3, FBXO22, CCDC144BP, LINC02898, GSG1, ZNF33A, ARHGAP28, CCDC171, WHAMMP2, CPN2, GOLGB1, RP11-484L7.2, XKR9, TBC1D32, FAM47E, INTS6,
MTO1, PDE6A, BPTF, SCAI, RP11-153M7.3, BEST3, IYD, ASB3, HYKK, EYS, PHC3, ZNF782, CLASP2, GADL1, ZNF430, ICE2, CCDC144A, SLC9A4, SHISA9, BBIP1, GLIPR1L2, TCAF2, ZNF451, XAF1, LDHAL6CP,
MCF2L2, POFUT3, CYB5R5, TRPM7, ZNF382, TLK1, ZNF200, ZNF529, CSMD3, FAM133B, AC008072.1, ZNF891, DELEC1, ZNF347, ZNF100, ZNF507, ZNF557, SMAD2, ZNF91, DPH6, MKLN1, INO80C, ZNF571, WHAMMP3, ZBTB37,
MBD5, AC073333.1, MYORG, EFCAB3, ZNF26, HELB, SLC14A2, TTC7B, KIR3DX1, KATNAL2, PARP15, GPR137C, ZNF320, ZNF506, AFG2A, ZNF43, ZNF721, ZNF549, ABCA6, C8orf34, ZNF141, FER, REV3L, SECISBP2L, MGAT4C,
DLEU1, RANBP2, CA5B, AC024560.3, ADAMTSL3, CTD-2554C21.2, CMSS1, RP11-646I6.3, ANKLE1, CTD-2311M21.2, SENP6, CRYBG3, ATAD2B, USP33, PYGO1, OPHN1, ANKRD36, DIAPH2, SLC27A5, CCDC91, TESPA1, SPEF2, ZNF568, ZNF528, ACSM2B,
KIAA2012, USF3, NME7, CFAP54, ZDHHC21, HOOK3, RP11-453N18.1, DCDC1, AGO3, ZNF551, CCDC30, MYLK3, SCD5, CCDC90B, ITK, APOL4, PPP2R2B, ZNF268, ZNF667, HHLA1, CYSLTR1, DTWD1, PIK3C2A, RP11-124L9.2, ZNF181
